Organism: Homo sapiens
Source: miEAA, miRPathDB GO Biological process mature

microRNAs (5):
hsa-miR-146a-5p, hsa-miR-21-5p, hsa-miR-223-3p, hsa-miR-503-3p, hsa-miR-187-3p

microRNA set: adaptive immune response based on somatic recombination of immune receptors built from immunoglobulin superfamily domains
